Microcephaly-thin corpus callosum-intellectual disability syndrome
Homo sapiens, Orphanet rare diseases and associated genes

A rare, genetic, syndromic intellectual disability disease characterized by progressive postnatal microcephaly and global developmental delay, as well as moderate to profound intellectual disability, difficulty or inability to walk, pyramidal signs (including spasticity, hyperreflexia and extensor plantar response) and thin corpus callosum revealed by brain imaging. Ophthalmologic signs (including nystagmus, strabismus and abnormal retinal pigmentation), foot deformity and genital anomalies may also be associated.

Identifier: ORPHA:397951
Parent terms: is a Multiple congenital anomalies/dysmorphic syndrome-intellectual disability; is a Genetic multiple congenital anomalies/dysmorphic syndrome-intellectual disability

Associated genes (1):
- TAF2 (TATA-box binding protein associated factor 2): disease-causing germline mutation(s), PMID:24084144
